Organism: Mus musculus
Source: Mouse Genome Informatics, Mammalian Phenotype annotations of single-gene genotypes

Genes whose perturbation gives this phenotype (33):
- Abcc10 (ATP-binding cassette, sub-family C member 10): Abcc10<tm1Eah>/Abcc10<tm1Eah> PMID:21576088
- Ahr (aryl-hydrocarbon receptor): Ahr<tm1Gonz>/Ahr<tm1Gonz> PMID:9396142
- Arhgap1 (Rho GTPase activating protein 1): Arhgap1<tm1Yizh>/Arhgap1<tm1Yizh> PMID:17227869
- Bcl2 (B cell leukemia/lymphoma 2): Bcl2<tm1Dlo>/Bcl2<tm1Dlo> PMID:19651893
- Dcc (DCC netrin 1 receptor): Dcc<Tg(H2-Kb-Jak2*V617F)1Shmd>/Dcc<+> PMID:18033315
- Dkc1 (dyskeratosis congenita 1, dyskerin): Dkc1<tm1Ppp>/Y PMID:12522253
- Gata1 (GATA binding protein 1): Gata1<tm1Mym>/Gata1<+> PMID:9657742
- Gon4l (gon-4 like): Gon4l<justy>/Gon4l<justy> PMID:20530203
- Il2rg (interleukin 2 receptor, gamma chain): Il2rg<tm1Cgn>/Il2rg<tm1Cgn> PMID:7831294; Il2rg<tm1Cgn>/Y PMID:7831294
- Jak2 (Janus kinase 2): Jak2<tm1.1Jlvl>/Jak2<tm1.1Jlvl> PMID:20472827
- Kif15 (kinesin family member 15): Kif15<em1Lium>/Kif15<em1Lium> PMID:36934586
- Lta (lymphotoxin A): Lta<tm1Dch>/Lta<tm1Dch> PMID:12446781; Lta<tm1Tab>/Lta<tm1Tab> PMID:7636227; Lta<tm1Dch>/Lta<tm1Dch> PMID:16705172; 3 more
- Ltb (lymphotoxin B): Ltb<tm1Kpf>/Ltb<tm1Kpf> PMID:12446781; Ltb<tm1Kpf>/Ltb<tm1Kpf> PMID:16705172; Ltb/Tnf/Lta<tm1Dvk>/Ltb/Tnf/Lta<tm1Dvk> PMID:16705172; 1 more
- Ltbr (lymphotoxin B receptor): Ltbr<tm1Kpf>/Ltbr<tm1Kpf> PMID:16705172
- Lyn (Lyn proto-oncogene, Src family tyrosine kinase): Lyn<tm1Ard>/Lyn<tm1Ard> PMID:11672542
- Myb (Myb proto-oncogene, transcription factor): Myb<boo>/Myb<boo> PMID:20610815
- Nkx2-3 (NK2 homeobox 3): Nkx2-3<tm1Hha>/Nkx2-3<tm1Hha> PMID:10207146; Nkx2-3<tm1Hha>/Nkx2-3<tm1Hha> PMID:10790368
- Prkdc (protein kinase, DNA activated, catalytic polypeptide): Prkdc<tm1Get>/Prkdc<tm1Get> PMID:9768755
- Rag2 (recombination activating gene 2): Rag2<tm1Avla>/Rag2<tm1Avla> PMID:17476358
- Recql4 (RecQ protein-like 4): Recql4<tm1Abe>/Recql4<tm1Abe> PMID:12915449
- Relb (Relb proto-oncogene, NFKB subunit): Relb<tm1Brv>/Relb<tm1Brv> PMID:7834753
- Rrm2b (ribonucleotide reductase M2 B (TP53 inducible)): Rrm2b<tm1Ynak>/Rrm2b<tm1Ynak> PMID:12858174
- Stk4 (serine/threonine kinase 4): Stk4<Gt(AJ0315)Wtsi>/Stk4<Gt(AJ0315)Wtsi> PMID:19073936
- t (t-complex): t<AE5>/t<AE5> PMID:1003081
- Tgfbr3 (transforming growth factor, beta receptor III): Tgfbr3<tm1Stv>/Tgfbr3<tm1Stv> PMID:12773577
- Tnf (tumor necrosis factor): Tnf<tm1Ljo>/Tnf<tm1Ljo> PMID:12446781; Ltb/Tnf/Lta<tm1Dvk>/Ltb/Tnf/Lta<tm1Dvk> PMID:16705172; Ltb/Tnf/Lta<tm1Dvk>/Ltb/Tnf/Lta<tm1Dvk> PMID:12446781
- Tnfsf11 (tumor necrosis factor (ligand) superfamily, member 11): Tnfsf11<tm1Ywc>/Tnfsf11<tm1Ywc> PMID:22836362
- Ttc7 (tetratricopeptide repeat domain 7): Ttc7<fsn-Jic>/Ttc7<fsn-Jic> PMID:16093647
- Twsg1 (twisted gastrulation BMP signaling modulator 1): Twsg1<tm1Nosa>/Twsg1<tm1Nosa> PMID:12665593
- Vhl (von Hippel-Lindau tumor suppressor): Vhl<tm1Mcs>/Vhl<tm1Mcs> PMID:17992257
- Wipf1 (WAS/WASL interacting protein family, member 1): Wipf1<tm1Geha>/Wipf1<tm1Geha> PMID:17086554
- Xrcc6 (X-ray repair cross complementing 6): Xrcc6<tm1Gcl>/Xrcc6<tm1Gcl> PMID:9294146
- Zfpm1 (zinc finger protein, multitype 1): Zfpm1<tm1.1Geab>/Zfpm1<tm1.1Geab> PMID:19927129

Phenotype: decreased spleen white pulp amount
reduction in the quantity of the parenchymatous tissue of the spleen that surrounds splenic blood vessels, consists of compact masses of lymphatic cells and is where foreign material removed from the blood is used to initiate an immune reaction that results in the production of antibodies
Identifier: MP:0008479
Synonyms: decreased splenic white pulp amount; reduced spleen white pulp amount
Parent terms: is a abnormal spleen white pulp morphology
